# PHYHIP

Organism: Homo sapiens
Source: Harmonizome dataset Pathway Commons Protein-Protein Interactions
Set type: interacting protein
Association: protein-protein associations from low-throughput or high-throughput protein-protein interaction data
Measurement: association by data aggregation

phytanoyl-CoA 2-hydroxylase interacting protein.  (NCBI Entrez Gene Database, 9796)

Genes (24):
- ADGRB1 (adhesion G protein-coupled receptor B1)
- COPS6 (COP9 signalosome subunit 6)
- DYRK1A (dual specificity tyrosine phosphorylation regulated kinase 1A)
- EEF1A1 (eukaryotic translation elongation factor 1 alpha 1)
- ERG28 (ergosterol biosynthesis 28 homolog)
- FAM131A (family with sequence similarity 131 member A)
- HDAC11 (histone deacetylase 11)
- HNRNPA1 (heterogeneous nuclear ribonucleoprotein A1)
- MAGED4 (MAGE family member D4)
- MED8 (mediator complex subunit 8)
- METTL18 (methyltransferase 18, RPL3 N3(tau)-histidine)
- NDRG1 (N-myc downstream regulated 1)
- NDUFV3 (NADH:ubiquinone oxidoreductase subunit V3)
- NFE2 (nuclear factor, erythroid 2)
- PHYH (phytanoyl-CoA 2-hydroxylase)
- PNPLA2 (patatin like domain 2, triacylglycerol lipase)
- PPIE (peptidylprolyl isomerase E)
- PRMT5 (protein arginine methyltransferase 5)
- S100A13 (S100 calcium binding protein A13)
- SMARCC2 (SWI/SNF related BAF chromatin remodeling complex subunit C2)
- SUPT5H (SPT5 homolog, DSIF elongation factor subunit)
- TTR (transthyretin)
- WDR89 (WD repeat domain 89)
- ZZEF1 (zinc finger ZZ-type and EF-hand domain containing 1)

Link: http://www.ncbi.nlm.nih.gov/gene/9796
